Set: BL2852 (MED18)
Species: Homo sapiens
Database: Harmonizome dataset NURSA Protein Complexes
Set type: protein complex
Association: protein-protein complex associations by identification of protein in complex recovered using IP-MS
Measurement: protein complex by immuno-precipitation followed by mass spectrometry

Genes (78):
- ACAP2 (ArfGAP with coiled-coil, ankyrin repeat and PH domains 2)
- ACTG1 (actin gamma 1)
- ACTG2 (actin gamma 2, smooth muscle)
- APEX2 (apurinic/apyrimidinic endodeoxyribonuclease 2)
- C4B (complement C4B (Chido/Rodgers blood group))
- CCAR1 (cell division cycle and apoptosis regulator 1)
- CCAR2 (cell cycle and apoptosis regulator 2)
- CCT2 (chaperonin containing TCP1 subunit 2)
- CCT3 (chaperonin containing TCP1 subunit 3)
- CDC42BPA (CDC42 binding protein kinase alpha)
- CDK9 (cyclin dependent kinase 9)
- CHERP (calcium homeostasis endoplasmic reticulum protein)
- CNOT1 (CCR4-NOT transcription complex subunit 1)
- DDX17 (DEAD-box helicase 17)
- DDX3Y (DEAD-box helicase 3 Y-linked)
- DDX46 (DEAD-box helicase 46)
- DIP2B (DIP2 acetate--CoA ligase B (putative))
- DLAT (dihydrolipoamide S-acetyltransferase)
- DLST (dihydrolipoamide S-succinyltransferase)
- DSP (desmoplakin)
- EEF1A1 (eukaryotic translation elongation factor 1 alpha 1)
- EIF4A2 (eukaryotic translation initiation factor 4A2)
- ELOA (elongin A)
- FEN1 (flap structure-specific endonuclease 1)
- GTF2I (general transcription factor IIi)
- GTF3C4 (general transcription factor IIIC subunit 4)
- HCFC1 (host cell factor C1)
- HNRNPK (heterogeneous nuclear ribonucleoprotein K)
- HNRNPU (heterogeneous nuclear ribonucleoprotein U)
- HSPA1B (heat shock protein family A (Hsp70) member 1B)
- HSPA2 (heat shock protein family A (Hsp70) member 2)
- HSPA5 (heat shock protein family A (Hsp70) member 5)
- HSPA6 (heat shock protein family A (Hsp70) member 6)
- HSPA8 (heat shock protein family A (Hsp70) member 8)
- KIF23 (kinesin family member 23)
- KLHL38 (kelch like family member 38)
- LYZ (lysozyme)
- MAP2K2 (mitogen-activated protein kinase kinase 2)
- MYG1 (MYG1 exonuclease)
- NR2F6 (nuclear receptor subfamily 2 group F member 6)
- NUMA1 (nuclear mitotic apparatus protein 1)
- OGDH (oxoglutarate dehydrogenase)
- PARP1 (poly(ADP-ribose) polymerase 1)
- PCBP1 (poly(rC) binding protein 1)
- PCBP2 (poly(rC) binding protein 2)
- PCBP3 (poly(rC) binding protein 3)
- PCMTD1 (protein-L-isoaspartate (D-aspartate) O-methyltransferase domain containing 1)
- PDHX (pyruvate dehydrogenase complex component X)
- POLDIP3 (DNA polymerase delta interacting protein 3)
- POLR1A (RNA polymerase I subunit A)
- POLR1C (RNA polymerase I and III subunit C)
- RACGAP1 (Rac GTPase activating protein 1)
- RAD51AP1 (RAD51 associated protein 1)
- RBM14 (RNA binding motif protein 14)
- RBM39 (RNA binding motif protein 39)
- RFC2 (replication factor C subunit 2)
- RFC4 (replication factor C subunit 4)
- RFC5 (replication factor C subunit 5)
- RIF1 (replication timing regulatory factor 1)
- RXRB (retinoid X receptor beta)
- SF3B3 (splicing factor 3b subunit 3)
- SHMT1 (serine hydroxymethyltransferase 1)
- SMARCC2 (SWI/SNF related BAF chromatin remodeling complex subunit C2)
- TARDBP (TAR DNA binding protein)
- TCOF1 (treacle ribosome biogenesis factor 1)
- TFG (trafficking from ER to golgi regulator)
- TOP2A (DNA topoisomerase II alpha)
- TRIM28 (tripartite motif containing 28)
- TUBA3E (tubulin alpha 3e)
- TUBB (tubulin beta class I)
- TUBB2A (tubulin beta 2A class IIa)
- TUBB4B (tubulin beta 4B class IVb)
- TUBB6 (tubulin beta 6 class V)
- UBA52 (ubiquitin A-52 residue ribosomal protein fusion product 1)
- USP17L7 (ubiquitin specific peptidase 17 like family member 7)
- VIRMA (vir like m6A methyltransferase associated)
- WRNIP1 (WRN helicase interacting protein 1)
- XPO1 (exportin 1)
